Factor: CHES-1-like (Checkpoint suppressor 1-like)
Species: Drosophila melanogaster
Database: GTRD 18.06
Method: at least one ChIP-seq meta-cluster of the factor in the promoter, -1000 to +100 bp from the transcription start site

Bound genes (334):
AANATL7, AIMP1, alc, Alg3, alphaCOP, asRNA:CR43470, asRNA:CR44512, asRNA:CR45928, bark, BCAS2, betaTub56D, blw, Boot, Brf, Bro, bves, Ccz1, CenG1A, CG10165, CG11151, CG11180, CG11857, CG12194, CG12299, CG12316,
CG1275, CG12929, CG13016, CG13018, CG13185, CG13501, CG13531, CG13896, CG13919, CG13921, CG14100, CG14434, CG14610, CG14762, CG14965, CG15120, CG15390, CG1607, CG17249, CG1792, CG17982, CG18549, CG18622, CG2246, CG2656,
CG2993, CG30015, CG3009, CG30122, CG30394, CG3085, CG31021, CG3104, CG31174, CG31431, CG31886, CG32075, CG32115, CG3253, CG32982, CG33116, CG33169, CG33170, CG33672, CG33695, CG33792, CG34126, CG34133, CG3534, CG3609,
CG3698, CG3808, CG4049, CG42260, CG42360, CG42361, CG4294, CG43293, CG44286, CG4440, CG45101, CG4586, CG4707, CG4927, CG5973, CG6345, CG6833, CG6966, CG7656, CG7737, CG7744, CG7789, CG7943, CG8079, CG8132,
CG8249, CG8353, CG8360, CG8372, CG8389, CG8788, CG8892, CG8908, CG8950, CG9004, CG9175, CheA56a, CHMP2B, chn, Chro, CkIalpha, Claspin, cm, cpo, cuff, Cyp6u1, D19B, DIP2, dnc, dom,
dre4, Drp1, dsd, DUBAI, dup, E23, eEF1gamma, eIF1, eIF2A, eIF2Bbeta, eIF6, Elp5, EMC2A, EMC6, Ent2, Etfb, FAM21, FBgn0026370, FBgn0036999, FBgn0259704, FBgn0259705, Fem-1, Fib, fok, fs(1)h,
Gapdh2, GatA, goe, Gpat4, Gprk2, gro, grsm, GstE13, Hexo2, HmgZ, hpo, Hr96, Hs2st, Hsp68, Hsp83, htk, Ilk, Iswi, jagn, Jarid2, Jwa, Kah, Kank, l(1)G0320, larp,
Lk6, lncRNA:CR31840, lncRNA:CR42794, lncRNA:CR43650, lncRNA:CR44619, lncRNA:CR44810, lncRNA:CR44895, lncRNA:CR44966, lncRNA:CR45643, Lon, magu, MED4, MED6, MEP-1, MESR4, MFS10, mir-308, mir-4981, mir-8, mir-9378, Mkk4, Mnat9, Mnn1, moody, Mov10,
mrj, mRpL23, mRpL4, mRpL41, mRpS23, msn, Msp300, mts, mtSSB, muskelin, Mvk, mys, Naa80, NaCP60E, nclb, Nelf-E, NK7.1, Nup37, Oatp30B, P5cr, PAN2, Pef, ph-d, ph-p, Phs,
Pi3K21B, PIG-F, plu, PNPase, Polr2F, puc, px, RabGGTa, Rack1, RanGAP, Regnase-1, RhoGAP71E, Ripalpha, row, RpL11, RpL14, RpL17, RpL18A, RpL22, RpL23, RpL23A, RpL24, RpL28, RpL30, RpL31,
RpL32, RpL34b, RpL4, RpL41, RpL7, RpL8, RpS10b, RpS15, RpS16, RpS18, RpS21, RpS23, RpS27, RpS28b, RpS4, Rtnl1, Sar1, sds22, sea, Sema1a, Setd3, sgll, simj, SLIRP2, sloth1,
sloth2, sls, SMC1, snoRNA:229, snoRNA:Me28S-A2113, snoRNA:Me28S-A982a, snoRNA:Me28S-G2173, snoRNA:Me28S-G3255a, snoRNA:Or-aca5, snoRNA:Or-CD11a, snoRNA:Or-CD11b, snoRNA:Or-CD11c, snoRNA:Psi28S-1175a, snoRNA:Psi28S-1232, snoRNA:Psi28S-2444, snoRNA:Psi28S-2949, snoRNA:Psi28S-3327a, snoRNA:U49:66Da, snoRNA:U49:66Db, sp3, Spc25, Sry-delta, Ssl1, Stt3A, SuUR,
swa, Tcs5, TfIIA-S, Tmem18, Tob, Toll-7, Top1, Top3beta, tou, TRAM, Trl, Trmt112, Trmt6, tRNA:Asp-GTC-1-4, tRNA:Trp-CCA-2-2, Trp1, trsn, tun, Tusp, tzn, Uch-L5, Ufc1, Ufsp1, Ugalt, Uhg4,
Unr, UQCR-Q, Vha16-5, wac, wuho, yki, yps, zf30C, Zip99C
